Organism: Homo sapiens
Source: Enrichr library Rummagene transcription factors
Set type: gene sets mined from supplementary tables of open-access papers
Resource: https://rummagene.com/

Genes (49):
IL2RB, ITGAL, MAP4K4, ITGA4, CCL3L1, CCL18, KLRC4, CD7, ZAP70, IL33R, CISH, GZMH, STAT4, CD81, IL18RAP, ABL1, KLRG1, GZMB, IL10RA, NCR1, PTGER4, HAVCR2, CCL3, IL12RB1, LCK,
MAF, CCL3L3, NCAM1, KLRK1, ITLN1, IKZF1, CCL4L2, KLRC4-KLRK1, SIGIRR, CD244, BAX, PDCD2, IKBKE, KLRC1, PRF1, TFRC, TBX21, KLRD1, ITLN2, CCL4L1, CCL4, FYN, LILRA5, TICAM1

Set: PMC7718661-12879 2020 5657 MOESM5 ESM.xlsx-Tab 3 Post-treatment SVR Vs REL-Gene Name REL
Study: PMC7718661
